Organism: Mus musculus
Source: Gene Ontology annotations
Aspect: molecular function
Evidence codes: IBA biological aspect of ancestor; IDA direct assay; IEA electronic annotation; ISO sequence orthology; ISS sequence or structural similarity

Genes annotated directly (4):
- Apobr (apolipoprotein B receptor): enables, IDA PMID:12177162; IBA
- Vldlr: enables, ISS; ISO
- Ldlr: enables, IDA PMID:16166565; IEA; ISO
- Lrp8: enables, ISO

GO term: very-low-density lipoprotein particle receptor activity
Combining with a very-low-density lipoprotein particle and delivering the very-low-density lipoprotein into the cell via endocytosis.
Identifier: GO:0030229
Synonyms: very-low-density lipoprotein receptor activity; VLDL receptor
Parent terms: is a lipoprotein particle receptor activity
